Norovirus Hu/Norwalk/10179/2009/VNM NTPase (gene: POL)
Homo sapiens, Enrichr library Virus-Host PPI P-HIPSTer 2020

Set type: human proteins that interact, or are predicted to interact, with a virus or viral protein
Resource: http://phipster.org/

Genes (17):
- APP (amyloid beta precursor protein)
- BAG3 (BAG cochaperone 3)
- BRCA1 (BRCA1 DNA repair associated)
- GRB2 (growth factor receptor bound protein 2)
- HSPA4 (heat shock protein family A (Hsp70) member 4)
- PKM (pyruvate kinase M1/2)
- SFN (stratifin)
- SRC (SRC proto-oncogene, non-receptor tyrosine kinase)
- STAT1 (signal transducer and activator of transcription 1)
- TK1 (thymidine kinase 1)
- VCP (valosin containing protein)
- YWHAB (tyrosine 3-monooxygenase/tryptophan 5-monooxygenase activation protein beta)
- YWHAE (tyrosine 3-monooxygenase/tryptophan 5-monooxygenase activation protein epsilon)
- YWHAG (tyrosine 3-monooxygenase/tryptophan 5-monooxygenase activation protein gamma)
- YWHAH (tyrosine 3-monooxygenase/tryptophan 5-monooxygenase activation protein eta)
- YWHAQ (tyrosine 3-monooxygenase/tryptophan 5-monooxygenase activation protein theta)
- YWHAZ (tyrosine 3-monooxygenase/tryptophan 5-monooxygenase activation protein zeta)
